microRNA set: GO0030318 melanocyte differentiation
Species: Mus musculus
Database: miEAA, miRWalk GO mature

microRNAs (26):
- mmu-miR-181a-5p
- mmu-miR-301b-3p
- mmu-miR-27b-3p
- mmu-miR-494-3p
- mmu-miR-340-5p
- mmu-miR-503-5p
- mmu-miR-34c-5p
- mmu-miR-222-3p
- mmu-miR-15a-5p
- mmu-miR-26a-5p
- mmu-miR-30e-5p
- mmu-miR-449a-5p
- mmu-miR-223-3p
- mmu-miR-181a-1-3p
- mmu-miR-221-3p
- mmu-miR-34a-5p
- mmu-miR-362-5p
- mmu-miR-210-3p
- mmu-miR-9-5p
- mmu-miR-471-5p
- mmu-miR-497a-5p
- mmu-miR-758-3p
- mmu-miR-195a-5p
- mmu-miR-149-5p
- mmu-miR-24-3p
- mmu-miR-16-5p
